Organism: Homo sapiens
Source: Harmonizome dataset Allen Brain Atlas Prenatal Human Brain Tissue Gene Expression Profiles
Set type: tissue
Association: gene-tissue associations by differential expression of gene across tissues
Measurement: gene expression by microarray

High expression (1643):
FBXW10B, TDRD10, MRGPRG-AS1, TET1, ZNF804A, MYO1H, DLX4, JOSD2, INHBC, AACS, FHIP2A, OVOL3, IL38, PPARD, TNFRSF25, SRCAP, CDK18, OTUD3, ZC3H7B, LOC442572, RPLP0, PRM3, LRRC3, LINC00115, EPM2AIP1,
NSD1, LOC645937, PCNX1, TMEM207, ANKRD17, DMPK, KLHL40, MCF2L, JCHAIN, VASH1, C2orf42, CDC50B, SLC12A3, ZC3H11D, SH3GL1, LINC00852, LOC171391, ZNF785, SFI1, GRHL3, RRN3P2, DIS3L2, SKI, CHTF18, ALMS1P1,
ZGLP1, SERPINA3, PDE6H, RFX1, RNPS1, CNOT6L, FREY1, MAP3K10, LMNTD2, THADA, OR2F1, DKFZP434F142, FGD1, PRSS16, SLC39A2, SENP1, HSF1, FAM193B, HIC2, GNAT1, GOLGA6L2, NFAT5, LOC338667, PKD1, ZNF675,
MCM3AP, PRX, OR2T27, NPIPB5, AICDA, PXDNL, SLC26A1, CSTL1, DUSP8, NPIPB15, USP42, ACD, DUSP21, GPR18, LOC401021, CDR1, CCDC177, ZNF704, MEX3D, ADGRF3, LOC441601, LOC100288315, NPIPB8, KDM5D, BRWD3,
SAA2, MLLT6, THNSL1, ZNF92, NPDC1, TRIO, PSMG3-AS1, PHF12, TAS2R46, KIF3B, STK40, ZNF138, CCDC97, LOC100128979, DNAL4, KCNJ14, PHETA1, HBG2, GATD1, CIC, MAFK, NPIPA5, CMKLR2, CBX1, TMSB4Y,
TRIM8, LRRC37A4P, KLF13, PEX6, STK32B, RPLP2, PTGIR, FOXH1, RABL6, FBF1, TMEM86B, STH, ZNF708, SMG1, KANK2, ZNF585B, ANKRD24, EZHIP, ZNF692, LRP3, RBBP4P1, MAMDC4, SRC, LRRC61, FBXO41,
CCR10, CLDN3, MKNK2, IRF2BP1, FRS2, MYH11, SACK1H, BCR, ZNF726, FBN3, ZNF680, KRTAP4-8, AGR3, TMEM139, MACF1, TNFRSF6B, ELOVL6, ZNF117, LOC100288908, ZNF681, C1QTNF4, FBRSL1, FILIP1L, TMPRSS11F, PALM,
SLC2A7, MAP3K6, GARIN2, ARPIN, TTC3, FCN3, GCSAM, TBC1D16, FAM187B, XAGE3, PRELID3A, ZNF100, ATG4D, TBKBP1, HDAC5, ZNF733P, ARHGAP23, ZNF652, ABCC1, UBE2O, FBRS, TAT, LOC554206, IFNA1, SH2B2,
TRIM65, RNF31, LINC00997, ANKRD16, RPL24, LOC284009, CBX7, RPL13A, ZPBP2, DND1P2, SPACA3, PAX5, ZNF56P, NOA1, ZSCAN5B, RPS4X, ZNF730, PGLYRP4, ZNF43, URB1, LRRC14, ANKRD13B, ZNF492, ZFTA, H1-7,
EBF4, WHAMM, RAB43, LRRC3C, CHAD, TTTY22, SLC35G5, PAGE1, SLFNL1, FAM167B, TSHZ1, PAFAH2, HR, NYAP1, SPATA3, NRG4, A1BG, LRRC7, SPEG, ZNF429, TTTY15, TPGS1, DCAF13P3, PRH2, WTIP,
PACS2, NPIPA3, BMS1P4, LTBP4, BLK, ADRA1A, RPL27, RGS12, SCP2D1, ZNF513, TBX10, LPO, ZNF300, DGAT1, GRIP1, CLEC9A, ZNF836, BSN, GP1BB, GRIP2, SNHG7, SOCS7, OR5P2, CAD, UBR4,
APOA1, SULT1C3, VPS35L, DNAJB8, ZDHHC17, LINC00471, KCNJ2-AS1, LOC642852, SNTN, NCR2, KIF13B, LAT, LINC00265, PPP1R27, PLIN4, ZNF8, PHF1, FAM8A1, RPL10, BAG6, ZNF414, ZNF91, DVL1, ZNF66, SP9,
VTI1A, SLC25A6, LOXL4, TENT4A, MIA3, PCARE, DACT3, FAM215A, CCDC85C, ZNF595, RSAD1, MACC1, ZNF776, PKD2L1, SNAI3-AS1, ADAM8, TSTD2, MAFG, ZNF85, EVX2, GMNC, PCDHB16, CAPN15, SYNM, CCDC198,
BAIAP2L1, GJA3, GAB2, ACAP3, SLURP1, USP9Y, SRRM3, SPRED3, ZNF141, RGS11, LOC400553, ANKRD28, TCF23, LOC389607, RPL9, CCN4, PCDHAC1, PHC3, ZNF628, WIZ, FAM201B, ZNF787, TOR1AIP2, PHLPP2, DCST1,
DUOX2, FAM53B, TAS2R50, NR2E3, RPL13AP20, YTHDC1, GRXCR1, LINC00242, SHC3, MX2, WFIKKN1, PBX2, LGALS13, ZBTB46, ZNF766, IL17C, MTNAP1, CAPN10, SLC25A3, LOC730110, KCNK5, SPINDOC, MARK2, POM121L12, ZNF493,
BAZ1B, ZNF304, ADGRE2, NPIPB4, BEND3P3, SAMD14, NPLOC4, AMH, SPRR4, PBOV1, GPATCH8, CCDC14, C12orf56, KRT79, CC2D1A, ZNF880, ARID3A, ASIC1, HDGFL1, ZNF626, LINC00671, JPH4, NKX2-1, POLE3, MAN2B1,
LENG9, RPS23, ANKRD13D, ZNF594, ABCA12, LOC646548, ZNF728, TGIF2LY, ZNF813, CSNK2A3, HMX1, RASIP1, SLC38A12, ALOX15B, FLRT1, KCNA2, SRRM4, ZSWIM4, GPR151, OR7D4, ZNHIT6, ZNF737, PAPOLG, MATN4, DCAKD,
ARK2C, RTF1, PTX4, PML, URGCP, TRABD, KDM4B, PHF8, POP1, CROCCP3, POTEJ, MTSS2, S100Z, ASIC3, AGAP11, EDN2, WASL, LOC648987, LEMD2, ZCCHC12, NEURL1B, ZFX, NAT2, IL17RD, KDM8,
STPG4, OR5H6, MIRLET7BHG, LCE2A, FEM1A, TBC1D13, EEF1A1, GNE, HSDL2-AS1, UBE2QL1, DUSP8P1, ZC3H10, IPO4, SHANK3, NPAS3, ZNF479, ECSIT, SSX5, RPS29, CLPSL1, ZBTB10, PEDS1-UBE2V1, SLC29A2, LMOD3, ALDH16A1,
ZNF283, ATF7IP, ARHGAP27, GOLGA3, DNAAF9, LMCD1, RAX, IRF2BPL, OTULIN, ST7-AS1, RHPN1, LEF1-AS1, CLDN7, AUNIP, ZBTB8A, C3P1, SAMD1, PGAP6, C10orf62, C6orf132, MCHR2, FOXN2, YLPM1, OR2V2, ADAD2,
SLCO5A1, SEPTIN4, FLJ20712, MTMR1, GAPDH, ZNF777, ZNF254, RNF216, KLF12, DNAJC5B, VMO1, CTBP1, OR51A7, PLD5, LY6G6F, ZNF714, PLCXD1, ARHGAP33, IQCE, ZNF154, HGS, SLC5A3, MICAL1, LOC100190986, CDX1,
SRPK3, LAMB2P1, NF1, ZNF133, IL1RAPL2, ARHGAP28, LOC392264, DGKQ, RALGAPB, DOT1L, UQCRHP2, COX6A2, OR10K2, XPO4, SOX15, TMEM179, RASL11A, DNAJC30, ZNF703, ANKRD44, RPL27A, SLC20A2, CHTF8, ZNF260, TLX1NB,
ZBTB4, SFTPB, PCDHB12, KIAA0319L, KCNJ2, CRYGS, GPX5, SETD2, FAM3D, SLC45A3, SNX18, B4GALNT4, ZNF665, LINC00957, CCDC42, CCNY, TPRN, RNF126, MED13L, RASD2, HIPK3, TMEM120B, MAGEB4, FLYWCH2, MGAT4D,
PKN1, SLC25A29, ART5, POTEE, ABCC11, GMEB1, TPT1, ASMT, PCDHGB2, GHRL, RPS27A, EXO5, GASK1A, TIPARP, ERCC6, ZNF99, ACSM2A, IL17D, NOL6, ZNF853, ZFC3H1, LYPD2, KLF16, ZNF775, TOX4,
ZNF598, SWSAP1, PCF11, VPREB3, RAX2, ZNF605, NLRC3, RBPMS, RBM25, FGFRL1, KIAA0087, XIST, STRA6, ANGPT4, MOGAT1, UBR1, MAN1A2, DGCR8, CD200R1, CENPO, CLOCK, RNF11, SRMS, AJM1, VIPR1,
LINC01530, TMEM132A, OR5K4, PLEKHF2, FOXB1, ALS2CL, CRACD, PRB4, ALDH8A1, PER2, CDK11A, EZH1, RPS25, LINC03122, MS4A15, ACIN1, FURIN, VARS2, ICAM4, LIF, OLFML1, ABHD5, ANGEL1, KCNH2, BCL2L11,
ACP4, SACK1A, POFUT4, ALMS1, TXLNG, PRICKLE3, ITGA5, LOC100130071, TMIGD1, LOC157562, PRSS8, SHANK1, TMPRSS7, COASY, CIRBP-AS1, LBH, HYAL1, ADCY5, PAXBP1, PPP1R12C, TLX1, TSC2, CARD6, LTB4R, PPP1R16A,
CXCL6, SCRIB, LOC391322, LYST, FOXE1, P2RY8, ZNF764, CCDC69, BET1L, RSPRY1, CHRM4, RFLNB, SLC14A1, KIF12, PRDM9, ITIH1, SPATS1, METTL22, PRG2, ZBTB34, PSMG4, CTRL, CPA3, AMER1, SPNS2,
JAG1, LCN1, ATN1, MYRFL, UPK2, PCDHGA3, COL4A1, TLNRD1, ZNF736, KRTAP5-AS1, BBS5, ZNF512B, CYTH3, AARS2, YTHDF1, SLC33A1, FOXS1, ZNF208, MFHAS1, BOD1L1, LINC01001, GGTLC2, EOGT, YPLR6490, STRC,
LOC401805, HIPK4, REX1BD, MUC17, MYH4, STAG3L1, FUT6, DPY19L2P2, ZNF430, TAS2R10, LOC285074, DNMT3A, TNFRSF18, DNASE1, RPS28, ELFN2, MAGEE2, PFDN1, C1orf87, TET3, TUBA1B, OR2A14, CNR2, CAPN11, IPO9,
RPL22, MYH8, DPY19L1P1, APBA3, SIM2, ZNF761, MAN2C1, MAFIP, RANBP6, DVL2, VWA3A, DRD4, MST1R, SULT1C2, SLC35E1, PTPRD, RAB11FIP3, PIDD1, SMG5, THRAP3, LOC100130856, USP3, GDF2, CRAMP1, SEPTIN7P2,
TTC21B, NALF2, IQCN, ITGA10, RPS15, SOX17, NECTIN1, SARDH, ARL4C, SPMIP3, ZNF962P, ZNF225, CHST12, TCEANC2, ANO9, SPRED2, BCORP1, MTMR7, CD101, CCDC120, STAP2, WDR97, OR6C65, CDK9, COX4I2,
ADARB1, ZNF230, ZNF620, TBX19, SARM1, WT1-AS, LOC100129455, NKX2-8, TMEM250, MUC2, TRIM42, PYGO1, ZNF101, PNLDC1, STK11, BRSK1, RPL5, PPP4R3A, MIB2, RNGTT, GNRH1, INCENP, ZNF687, BSND, ZBTB17,
CACNA1I, CHD3, FTH1P20, PCK1, LINC00342, TP73, MAN1B1-DT, HTRA3, HGC6.3, LOC113230, KRABD3, DCAF1, LOC401357, ZNF358, ERBB4, CLDN15, NOXA1, LOC100132705, OR4K2, HCG18, RPL19, CDC42EP3, ESRRA, HELB, SFSWAP,
LIME1, MSRA, SSBP4, LINC02897, LMBRD2, ATXN7L2, GOLGA2P3Y, GFER, IBTK, COL6A2, CCL16, CRH, ENO4, ADAMTSL4, ALDH1L2, LINC00307, ZNF841, MARVELD3, SLC39A9, CD226, ETV5, LOC100131479, LINC00304, LOC100132147, CPT1B,
ZSCAN21, PIK3C2B, ZBTB42, CCL8, ZBTB5, CASKIN1, SCP2D1-AS1, TAS2R8, KCTD5, FAM186B, ALKBH7, CEP104, MTSS1, PLA2G4C, OVCH2, PGPEP1, MIXL1, H4C16, LINC00315, TRIM35, MAMSTR, IGF1, LOC399900, SSR4P1, KCNV2,
DDX11L5, SOX30, C1QTNF7, MAFB, MAX, LINC01128, ZCCHC14, ZNF134, MAGEA12, RANBP10, BCAR4, GJA8, IL10RB-DT, MAZ, ANKRD36C, NCOA3, HS6ST1, MIAT, NUMBL, PIAS2, KAT7, GAREM2, GNA11, TFF1, OR6C74,
KNG1, ATF6B, LINC00261, PHF21A, CXCL14, ZNF592, TMEM97, PPP6R1, GATAD2A, CPED1, SDR16C6P, TEKT4P2, IGLL1, MGAT1, LOC100132304, SPATA31D3, GPR135, TRAM2-AS1, SNAPC2, KRTAP19-8, MAU2, PHC1, ADAT3, PIEZO1, LINC00917,
DNAJC27, HOXD8, KRTAP10-10, LRRC4B, HOGA1, IGHG4, FIBCD1, LOC440461, TTL, ORM1, RPL37A, NEURL1, CEP20, AGO4, ASPNAT, AGAP2-AS1, RHOT2, EBI3, TMEM119, NBPF15, BEX3, PCDH18, IGLL3P, TIMM29, IFRD2,
PRPH2, LINC00667, CYP20A1, PPP1R3F, COL10A1, RIC8B, SORCS3, ZNF618, POM121C, VN1R1, KRT13, ZC3H4, KIF5B, FANCE, LCNL1, FAM86DP, RPL28, ZNF444, MTMR9LP, PRKCZ, TNS3, CBARP, LOC100506282, ELMOD3, PCSK4,
ZDHHC8, JARID2, TSSK2, ASAH2, RPS21, P2RY14, UBE3B, DTX3, LCE5A, MYO1D, TNRC6A, ZNF709, DOK7, ZNF74, ZC3H6, ZNF335, ATF5, RNF10, CEP95, DIO2, ADAM6, ADAMTS13, CSNK2A2, EIF5B, TRAF1,
DMRTC2, ZNF536, MON1B, NAT16, ZNF699, GPR171, RPSA, SMC1A, DBX1, CTF1, TMEM213, VPS37B, TRIM28, LOC100289230, ST8SIA5, TPSD1, PALM3, NAT1, NIPBL, DDX19A, MGC16275, HIC1, ABCA4, TNNI1, MNT,
CYLC1, C8orf82, AKT2, INTS4P2, SLC10A1, FAU, ASPRV1, C20orf144, ZNF550, CILP, FBXO46, PTPN7, SNPH, CD70, LINC02693, CDAN1, USH1C, ZNF710, DGKZ, SMG1P7, TCEAL8, MISP, CEP83-DT, C2CD5, CT62,
SRY, C20orf181, MPRIP, RPL17, AFAP1L1, HERC2P2, INTS15, DCP1A, CPSF4L, CENPBD2P, NHSL3, CD79A, ERCC4, HNF1A, GJB7, ERVW-1, B4GALT2, UBXN2B, IRS2, TTTY14, KLK1, MYO5BP2, BAHCC1, MROH1, ZNF354C,
NUDT16, IL12B, SAA1, RBM15B, CACNG7, GAFA3, LOC730234, DOC2GP, NPAS1, ZMIZ2, NBPF8, LOC440311, IGFBP1, ZFHX2, DLX3, UBE4A, ZKSCAN1, OR6X1, ADCYAP1R1, RNASE2CP, ADRA1B, CACUL1, MAGEB1, CACNG2, LINC00543,
KIF1C, SCGB1D2, KLF4, OR4C11, CUX2, RNF20, NBPF22P, HERC2P4, OR13C4, ZNF484, ZSWIM3, SH3PXD2A, MYBPH, LRRC46, ZNF529, DMXL1, TAF10, CNBP, OTUD6A, ADARB2, TGFB3, PRDM2, ABCG5, SIRPB1, ABL1,
GMEB2, DLL4, ZNF205, SUPT20HL1, SCGB1D1, CELA2A, NKRF, TMEM238, TIMCCP1, LIN7C, BICRAL, PITX1, EEA1, CBLC, EVL, NBPF11, CNOT6, FGD5, TDRG1, IL37, LOC100130093, NCKAP5L, SIPA1L3, NBPF10, SLC1A7,
NUMB, BLTP1, SPRR1B, RPS16, ZNF705D, SMAD7, IGHMBP2, CLIC3, EEF2, MLXIPL, GOLGB1, WDR87, E2F4, SIRPB2, LINC00670, ENTREP3, BCL3, TBX5, ZNF678, SCMH1, CAND2, MGAT5, DOP1A, PAM16, TCF4,
MBD3, BEND3, RFESD, GABPB1-AS1, TMC3, FITM1, ALDH18A1, ODAM, CBFA2T3, ONECUT3, TAF4, R3HDM4, XPNPEP2, ZNF223, IGLON5, FLT4, AFDN, TAF3, NATD1, OR5A2, GAS2L1P2, PDE7A, TNFRSF17, TTC24, TMEM200C,
GOLGA2, NBPF3, TGFBR2, DGKH, MAP3K11, ILRUN, CFAP107, MAF, PIK3R2, LARS1, MAML1, ZFPM1, RPL38, TAPBP, CHST13, RFX7, SPOPL, AASDH, CCDC183, MUC12, LYNX1, TRIR, ATAD2B, HHIPL2, IL27,
FCER1A, LOC642929, RHOBTB3, LOC729088, PCDHB1, VLDLR-AS1, HEXIM2, CYB561D1, LINC00294, USP15, MYO5B, CLEC7A, HIPK2, MCM9, ADM5, C20orf141, PRF1, ODF1, GJA9, RPL17P50, GCNT2, SMA4, CEP57, CTPS2, FAT3,
UBN1, APOL5, UBASH3B, ITCH, LOC439951, HAO2, ZFY, PARP10, ERAP1, NELFA, NLRP9, PRRT4, SEC31B, APC2, LOC442113, RNPEPL1, ST20, KCNQ2, LINC01120, CYP11B2, TTC7A, MSLNL, DDX6, TXLNGY, WDR13,
LCE1E, AVIL, VPS9D1, DNASE1L1, KRTAP6-3, SHISA9, RPS26P11, SLC22A23, TP53INP2, UBE4B, KIAA1614, P2RX2, HIRIP3, COL23A1, TSLIG2, MTA1, PRR12, FARP1, LOC100129104, NKTR, BCAM, NPRL3, RNF19B, KCNJ3, NLRP8,
TPSAB1, GOLGA6L5P, ZNF155, OR4D6, EN2, ADGRL2, RHBDD3, TRABD2B, NANOS2, LOC100134173, SUGT1P4-STRA6LP-CCDC180, ITGA4, MICALL2, ZNF833P, ITGAM, TAFA5, RGPD8, RELN, RBCK1, SET, GP1BA, SSR1, ARHGEF38, MYO1B, GATA6,
SARS2, OR51M1, NDUFB11, SPINK7, MGA, TMEM25, MEG3, MAB21L2, PRR35, DLGAP3, ABRA, KIF26A, URI1, ARHGEF35, BTNL2, NANOS3, SYTL1, LINC00474, LHFPL5, SCYL2, KLK9, OR5T3, RGSL1, SCNN1D, KLK12,
PLA2G2E, LOC646050, CD24, ZNF107, CNOT1, FOXD1, PTGDR, POLRMT, SOX6, MTHFD2L, SFT2D3, PHOX2A, SPINK4, DUX4L3, ARID1B, ARRDC4, REPIN1, WDR55, SLC4A7, EPN2, MTND4P12, CYP2W1, KRTAP4-11, SELP, KRTAP19-2,
SNTB2, RNMT, SH3BP2, LOC100130264, MBD1, LOC100128364, LRRTM2, LOC727820, NPFF, YDJC, ZNF157, RC3H1, PDE3A, PTGIS, MGAT5B, ZNF763, UCP3, IL25, KRT6C, CYP4F2, PAIP2B, RGS5, NETO2, TAF13, OC90,
LINC00442, KCTD7, ADAMTS10, KDM5C, CENPB, TMEM151A, FCF1, SPDEF, GREM1, NPW, GRAP2, LOC100287869, ZBTB8B, ZNF500, IQCF5, LOC100133131, RXRA, OR2T6, MYL7, C20orf204, CCRL2, TEKT3, OBI1, LRRC24, MBOAT2,
ATOH8, C5AR1, SREBF2, FAM161B, KRTAP1-3, GRM2, LOC100132658, MYRF-AS1, SLC22A7, OR10P1, C11orf86, GRIK2, DENND4B, LLGL1, RPL14, EIF3A, TNFRSF13C, ANKRD23, TSPOAP1, SOX14, KCNS3, TMEM260, LOC401176, FMOD, TIGD5,
CIMAP1C, KDM3B, MFSD2B, GNL3L, MEGF6, SPATA31D1, COX6C, RPS19, LINC00305, RPL23A, RNF111, NKX1-2, LHFPL7, KLHDC10, KRTAP6-2, ZNF354B, UCMA, PLAC4, MEOX2, ZNF354A, TRPC5, RPAP1, SCGB2A2, MEFV, RLF,
KPNA6, TCAM1P, SNAPC4, NUP188, ERVV-1, PIP5K1P1, SH2D7, NMBR, FOXD2-AS1, LTBR, LOC554174, CIROZ, IVNS1ABP, TUT7, TAS2R1, RNF19A, ZBTB26, TRPV1, CIRBP, HDAC7, PTK2, CEP128, GAS2L1, B3GNT9, ZNF281,
OR6C76, OSBPL7, CLEC12A, TRMT10B, FOXD2, HSPC081, TLCD2, CCR9, GYS2, ZNF676, POU3F4, LINC01341, SIGMAR1, GPR153, CRYGA, GLTPD2, FRAT1, MUC20, LOC646938, OR2W5, SGCA, UNC5B, CSAG3, OR5L2, DTX2,
PGPEP1L, G0S2, FGF8, BCL6, FBXW11, RMP64, ANKRD12, TNXB, ZEB2, TMSB10, ADAM30, ZNRF2P1, IQCF2, LOC729683, HDHD5-AS1, HOXB-AS3, C1orf21, GOLGA8J, MARCO, SOAT2, BCL6B, PTGES2-DT, HOXB4, SH3RF2, UTS2R,
NBAS, PPDPF, OSBPL5, OR52N4, LEFTY1, LOC644450, KERA, AFAP1, TNNT3, BTBD7, TMUB1, CHRD, CABLES2, ZCCHC10, ARHGEF18, OR2T12, GFRAL, ZNF300P1, CMTM2, DNM1P35, POFUT1, CNTFR-AS1, EEF1A1P24, KCNQ1, LOC401131,
DPH2, IQSEC3, EVX1, LMAN1L, NXF3, PRRG2, ANKAR, SCML2, DUSP28, ZNF175, MDGA1, CPM, SLC39A5, HHATL, NFASC, CUZD1, MKRN3, GNRH2, KDM5A, PRSS56, FGL1, BHLHA15, PLA2G1B, NCK2, MFN2,
GBP2, OR9G4, ANKRD50, DOCK10, LMOD1, POMP, SLC10A4, BMP8B, ARHGEF2, HMGN3-AS1, KCNK7, MTHFR, ZNF713, ITGBL1, GK2, LZTS1, METTL27, LOC338620

Gene set: MZ in dorsomedial parietal cortex
